Organism: Mus musculus
Source: MSigDB 2026.2.Mm, GO biological process

Members (190):
Actn3, Adcy10, Adpgk, Adra1b, Adrb1, Agl, Aldh1a1, Aldh1a7, Aldoa, Aldoart2, Aldob, Aldoc, Amy2a5, App, Arl2, Arnt, Atg12, Atg2a, Atg2b, Atg3, Bad, Bcl2l13, Bpgm, Cbfa2t3, Col6a1,
Ctbs, Ddit4, Dhdh, Eif6, Eno1, Eno2, Eno3, Eno4, Enpp1, Ep300, Esrrb, Fabp1, Fbp1, Fkrp, Flcn, Foxk1, Foxk2, G6pc1, Gaa, Gabarapl1, Gale, Galk1, Galm, Galt, Gapdh,
Gapdhrt, Gapdhrt2, Gapdhs, Gck, Git1, Gk, Gk2, Gk5, Glb1, Glb1l, Glb1l2, Glb1l3, Glyctk, Gm1110, Gm2a, Gpd1, Gpd2, Gpi1, Gpr87, Hdac4, Hexb, Hif1a, Hk1, Hk2, Hk3,
Hkdc1, Hmgb1, Hsd11b1, Hsd17b14, Hspa12a, Htr2a, Ier3, Ifng, Igf1, Il3, Ins1, Ins2, Insr, Jmjd8, Khk, Lct, Lipa, Lrp5, Man2b2, Man2c1, Mfsd8, Mgam, Mgat1, Mir1a-1, Mir1a-2,
Mlst8, Mlxipl, Mpi, Mtch2, Mtor, Mttp, Myc, Myog, Naga, Ncor1, Neu1, Neu2, Neu3, Neu4, Nudt5, Nupr1, Ogt, P2rx7, Pfkfb1, Pfkfb2, Pfkfb3, Pfkfb4, Pfkl, Pfkm, Pfkp,
Pgam1, Pgam2, Pgk1, Pgk2, Pgm1, Pgm2, Phka1, Phkb, Phkg1, Phkg2, Pklr, Pkm, Pomc, Ppara, Ppargc1a, Ppp1ca, Ppp1cb, Ppp1r3b, Ppp1r3c, Ppp1r3d, Ppp1r3e, Ppp2ca, Prkaa1, Prkaa2, Prkaca,
Prkag1, Prkag2, Prkag3, Prxl2c, Psen1, Pygb, Pygl, Pygm, Ran, Rasl2-9, Rb1cc1, Rbks, Rptor, Scarb2, Sirt6, Sis, Slc2a6, Slc4a1, Slc4a4, Sord, Src, Stat3, Stbd1, Tigar, Tkfc,
Tpi1, Treh, Trex1, Trim63, Trp53, Uchl1, Ucp2, Wdr45, Wdr45b, Wipi1, Wipi2, Xpo4, Yap1, Zbtb20, Zbtb7a

Gene list: GOBP_CARBOHYDRATE_CATABOLIC_PROCESS
carbohydrate catabolic process
Exact source: GO:0016052
